Organism: Homo sapiens
Source: miEAA, miRBase Seed family mature

microRNAs (1):
- hsa-miR-4777-3p

microRNA set: UACCUCA
